Organism: Danio rerio
Source: Alliance of Genome Resources disease annotations
Evidence codes: IEA electronic annotation

Associated genes (11):
- tuba8l4 (tubulin, alpha 8 like 4): implicated via orthology, IEA based on TUB1 (Sce)
- tuba1b (tubulin, alpha 1b): implicated via orthology, IEA based on TUB1 (Sce)
- wdr62 (WD repeat domain 62): implicated via orthology, IEA based on WDR62 (Hsa)
- tuba7l (tubulin, alpha 7 like): implicated via orthology, IEA based on TUB1 (Sce)
- tuba8l5 (tubulin, alpha 8 like 5): implicated via orthology, IEA based on TUB1 (Sce)
- tuba2 (tubulin, alpha 2): implicated via orthology, IEA based on TUB1 (Sce)
- tuba5 (tubulin alpha 5): implicated via orthology, IEA based on TUB1 (Sce)
- dync1h1 (dynein, cytoplasmic 1, heavy chain 1): implicated via orthology, IEA based on DYN1 (Sce)
- tuba8l2 (tubulin, alpha 8 like 2): implicated via orthology, IEA based on TUB1 (Sce)
- tuba8l3 (tubulin, alpha 8 like 3): implicated via orthology, IEA based on TUB1 (Sce)
- tuba1a (tubulin, alpha 1a): implicated via orthology, IEA based on TUB1 (Sce)

Further genes annotated to more specific terms (2):
adgrg1, fig4a

Disease: polymicrogyria
A brain disease that is characterized by malformation of the developing brain characterized by abnormal cortical lamination and an unusual folding pattern of the cerebral cortex such that all or part of the brain surface is taken up by an excessive number of small folds (gyri).
Identifier: DOID:0080918
Synonyms: Cerebral Micropolygyria; Cerebral Micropolygyrias; Cerebral Polymicrogyria; Cerebral Polymicrogyrias; Micropolygyria; Micropolygyrias
Parent terms: is a Malformations of Cortical Development, Group III
Child terms with annotated genes: complex cortical dysplasia with other brain malformations 14A (1); bilateral parasagittal parieto-occipital polymicrogyria (1); complex cortical dysplasia with other brain malformations 14B (1)
